CDH23 (Homo sapiens): relations recorded in MSigDB transcription factor motif sets

CDH23 has its expression controlled by ATF4; BACH1; BACH2; JUN; NFE2; NFE2L2; TAL1; TCF3; TCF4.